citrate metabolic process (GO:0006101)
Homo sapiens, miEAA, GO Annotations indirect mature

microRNAs (106):
- hsa-miR-345-3p
- hsa-miR-650
- hsa-miR-9-5p
- hsa-miR-520g-5p
- hsa-miR-1179
- hsa-miR-6893-5p
- hsa-miR-6069
- hsa-miR-10a-3p
- hsa-miR-541-5p
- hsa-miR-6791-3p
- hsa-miR-4722-3p
- hsa-miR-6771-3p
- hsa-miR-4649-3p
- hsa-miR-4775
- hsa-miR-6858-3p
- hsa-miR-6808-5p
- hsa-miR-6499-3p
- hsa-miR-324-3p
- hsa-miR-125b-5p
- hsa-miR-331-3p
- hsa-miR-6801-3p
- hsa-miR-4752
- hsa-miR-455-3p
- hsa-miR-342-3p
- hsa-miR-6866-3p
- hsa-miR-5582-3p
- hsa-miR-665
- hsa-miR-484
- hsa-miR-6841-3p
- hsa-miR-30c-5p
- hsa-miR-4279
- hsa-miR-30d-5p
- hsa-miR-1914-5p
- hsa-miR-5571-5p
- hsa-miR-548ag
- hsa-miR-6727-3p
- hsa-miR-548ai
- hsa-miR-6780b-3p
- hsa-miR-188-5p
- hsa-miR-6086
- hsa-miR-361-5p
- hsa-miR-590-3p
- hsa-miR-623
- hsa-miR-7702
- hsa-miR-1827
- hsa-miR-6516-5p
- hsa-miR-383-3p
- hsa-miR-658
- hsa-miR-22-3p
- hsa-miR-4780
- hsa-miR-8055
- hsa-miR-4503
- hsa-miR-4768-3p
- hsa-miR-1283
- hsa-miR-1229-3p
- hsa-miR-1228-3p
- hsa-miR-149-5p
- hsa-miR-5580-3p
- hsa-miR-940
- hsa-miR-21-5p
- hsa-miR-615-3p
- hsa-miR-4521
- hsa-miR-548ba
- hsa-miR-129-5p
- hsa-miR-6511a-5p
- hsa-miR-151a-3p
- hsa-miR-6807-5p
- hsa-miR-3675-3p
- hsa-miR-4443
- hsa-miR-1910-3p
- hsa-miR-93-3p
- hsa-miR-7160-5p
- hsa-miR-25-5p
- hsa-miR-6792-5p
- hsa-miR-18a-3p
- hsa-miR-208a-5p
- hsa-miR-1292-3p
- hsa-miR-7977
- hsa-miR-6866-5p
- hsa-miR-3612
- hsa-miR-6747-3p
- hsa-miR-3929
- hsa-miR-30e-5p
- hsa-miR-30a-5p
- hsa-miR-92a-3p
- hsa-miR-6829-3p
- hsa-miR-377-5p
- hsa-miR-6810-3p
- hsa-miR-1976
- hsa-miR-4684-5p
- hsa-miR-320b
- hsa-miR-10b-5p
- hsa-miR-769-3p
- hsa-miR-4478
- hsa-miR-7847-3p
- hsa-miR-877-3p
- hsa-miR-6833-5p
- hsa-miR-1247-3p
- hsa-miR-570-5p
- hsa-miR-4735-5p
- hsa-miR-4722-5p
- hsa-miR-30b-5p
- hsa-miR-660-3p
- hsa-miR-556-5p
- hsa-miR-208b-5p
- hsa-miR-6500-3p
